ZBTB43 (zinc finger and BTB domain containing 43)
Homo sapiens, ChEA3 tissue library, endocrine glands

Content: genes co-expressed with the factor in samples of this tissue

Co-expressed genes (300):
EPG5 MAFG RP5-1049G16.4 CEP295NL TSC22D2 GOLGA2P11 MCTP1 ZNF280A ST13P12 CDK5R1 TNFSF9 KLHL21 GNPDA1 RNF103-CHMP3 ZNF335 SETP6 RPSAP52 AC133644.3 RP11-299H22.4 CBX5P1 SRP72P2 AC091813.2 CRY1 RRAGC RP11-18B3.2
RP11-95M15.2 RP11-618P13.1 SQSTM1 RPL7P18 RP11-299H22.3 CREBRF TNRC18P1 C11orf87 RAB3B IL20 TMPRSS11F ADORA2B RND3 AC073109.2 CEBPB ADNP2 SMCR8 AC068491.3 FNIP1 DKK1 H1-6 BACH1 CTD-2287O16.3 AC139712.2 SERTAD2
IRS2 RMND5A STX3 LONRF2P1 YOD1 RP11-397P13.6 AC009303.3 RP11-78F17.3 NR1D1 RPS3P2 CTD-2083E4.5 ARL14EPL MARK2P8 MIMS1 RP11-294C11.7 PRPF19P1 RP11-59E19.3 OR4H6P SNAPC1 TRIML1 RP11-294C11.8 RNASEH1P1 PYDC2 RP11-294C11.3 AC093616.4
NAP1L4P1 SUMO4 TMED7-TICAM2 CTD-2102P23.1 RNF103 AC004945.1 CBLIF COLEC10 ATG12 RP11-294C11.11 RFPL4A TARDBPP1 SIRT1 RP11-536L3.4 RP11-737O24.3 NLRP10 OR4Q1P SGCZ RP11-697E23.1 OTUD3 MPP3 GAD2 RPS19P6 PTPRR FKBP15
MID1 TP53TG5 MMP3 PDE7B AC171558.2 HAUS6P2 OR11J2P AC171558.1 FOXD1 ZSWIM6 POTEM AC171558.3 LINC00431 AC006355.3 NGF NCOA3 OR11J5P MAPK6 GEM ZBED6 OR4F15 LRTM3 GABRQ RP11-341G5.2 TRIML2
CCNT1 KRT18P7 CYP4A22 ANKRD50 SRFBP1 ALX1 RP11-294C11.1 ZNF670 RELT RP11-635N19.2 RP11-651J20.1 SP4 EIF3FP1 HNRNPA3P9 CHD1 RP11-193H5.2 MAGEB1 ACTR3BP4 RP11-290L1.4 PALM2AKAP2 CCT5P1 ZNF207 KLF7 AC002075.3 NAA11
IL13RA2 FTH1P15 USP36 CTD-2540L5.9 SPMIP2 POU5F1P5 LCORL FEM1C HIVEP1 RP11-472E5.3 RBM15 CEACAMP6 SPANXB1 SOCS1 FOXC2 AC010240.2 GADD45B DDX43P1 RYBP CPA4 ADAM20P3 COQ10BP2 LVRN PLPP4 CEACAMP8
TATDN1P1 ATP13A3 ITPRIP MTND5P26 KLF7P1 IQCJ-SCHIP1 BCLAF1P1 ZNF654 GJA9 RPL21P133 ZNF299P RP11-529H22.1 TAF4B OR7E100P RP11-235P11.1 CTSA LRRC8E ZNF878 OR4N4 ULBP2 ALOXE3 CEACAMP10 OSER1 OR4F14P NOCT
PRNP MAGEC3 CYCSP38 NFIL3 ADAM20 OR11H13P TGIF2-RAB5IF AMDHD2 SLFNL1 CDC42P5 AL590235.1 SYT14P1 PATL1 RP11-983G14.2 OR4N3P SH2D5 MYEOV SPATA25 RPS8P10 DLX2 MMP1 CSF2 PDHA1P1 SPANXC CTD-2010I16.1
LHX1 GPATCH3 NIPAL4 DOK5 CLDN14 MYSM1 CCDC144NL CBL UBTD2 S1PR3 SPRY4 RP11-983G14.5 CSN1S1 PAQR3 CLDND1 B3GNT5 ANO3 MAGEA3 RLF MAPK6P3 RPL18AP3 SLC7A5P1 RP11-69H14.9 ELK1 RP11-393I2.2
CELF1 THAP1 GULP1 BAGE2 VAC14 PPP1R15B GJC1 RP11-575G13.2 HTR5BP RP11-328C8.2 ZNF35 KRT34 MEX3B ZNF281 KITLG RP11-201O14.1 KDSR SLC25A53 TFF2 SNAI1 AGPAT4 BRDTP1 ZSCAN20 LRRC37A15P RP11-294C11.9
ADAM21 MAGEB2 AMTN SPANXD RP11-781M16.1 GCNT7 RP11-200A13.1 RP11-170N16.2 RP11-81B23.1 SCML1 ZNF695 OR11H3P ELL OSBPL8 ADCY10 POLR3D DUSP3 PUM1 CSN2 ATG14 RPL7AP65 PLEKHM1 GTF2IP6 NF1P6 ST13P10
